Gene set: abcd1
Species: Homo sapiens
Database: Harmonizome dataset GeneRIF Biological Term Annotations
Description: ATP-binding cassette, sub-family D (ALD), member 1. The protein encoded by this gene is a member of the superfamily of ATP-binding cassette (ABC) transporters. ABC proteins transport various molecules across extra- and intra-cellular membranes. ABC genes are divided into seven distinct subfamilies (ABC1, MDR/TAP, MRP, ALD, OABP, GCN20, White). This protein is a member of the ALD subfamily, which is involved in peroxisomal import of fatty acids and/or fatty acyl-CoAs in the organelle. All known peroxisomal ABC transporters are half transporters which require a partner half transporter molecule to form a functional homodimeric or heterodimeric transporter. This peroxisomal membrane protein is likely involved in the peroxisomal transport or catabolism of very long chain fatty acids. Defects in this gene have been identified as the underlying cause of adrenoleukodystrophy, an X-chromosome recessively inherited demyelinating disorder of the nervous system. [provided by RefSeq, Jul 2008] (NCBI Entrez Gene Database, 215)
Set type: biological term
Association: gene-biological term associations from literature-supported statements describing functions of genes
Measurement: association by literature curation

Genes (3):
BCAP31, ABCD1, F8
